Organism: Schizosaccharomyces pombe
Source: PomBase single-locus phenotype annotations

Genes whose perturbation gives this phenotype (7):
- alp13 (Clr6 histone deacetylase complex, chromodomain subunit Alp13/Eaf3): alp13delta (deletion, Chromatin immunoprecipitation experiment) PMID:17450151
- clr6 (class 1 histone deacetylase Clr6): clr6-1 (amino_acid_mutation, Not assayed or wild type, Chromatin immunoprecipitation experiment) PMID:17450151
- dbl2 (DNA recombination protein Dbl2): dbl2delta (deletion, Chromatin immunoprecipitation experiment) PMID:33511417
- epe1 (Jmjc domain-containing protein Epe1): epe1delta (deletion, Chromatin immunoprecipitation experiment) PMID:22144463
- leo1 (RNA polymerase II-associated Paf1 complex protein Leo1): leo1delta (deletion, Chromatin immunoprecipitation experiment) PMID:29214404
- lsd1 (histone demethylase SWIRM1): lsd1-ao (amino_acid_mutation, Not assayed or wild type, Chromatin immunoprecipitation experiment) PMID:32295063
- swi6 (heterochromatin (HP1) family chromodomain protein Swi6): swi6delta (deletion, Chromatin immunoprecipitation experiment) PMID:26438724

Phenotype: increased histone H3-K9 dimethylation at subtelomeric heterochromatin during vegetative growth
A cellular process phenotype observed in the vegetative growth phase of the life cycle in which dimethylation of lysine at position 9 of histone H3 in heterochromatin at subtelomeric regions occurs to a greater extent than normal.
Identifier: FYPO:0006361
Synonyms: increased histone H3 K9 dimethylation at subtelomeric heterochromatin during vegetative growth; increased histone H3-K9 dimethylation at subtelomeres during vegetative growth; increased histone H3K9me2 at subtelomeric heterochromatin during vegetative growth; increased histone lysine H3 K9 dimethylation at subtelomeric heterochromatin during vegetative growth
Parent terms: is a increased histone H3-K9 dimethylation during vegetative growth
